# negative regulation of protein-containing complex assembly

Organism: Caenorhabditis elegans
Source: Gene Ontology annotations
Aspect: biological process
Evidence codes: IDA direct assay; IMP mutant phenotype

Any process that stops, prevents, or reduces the frequency, rate or extent of protein complex assembly.

Genes annotated directly (2):
- ced-9 (Apoptosis regulator ced-9): involved in, IDA PMID:16208361
- kgb-1 (GLH-binding kinase 1): involved in, IDA (has input RNA polymerase II transcription regulator complex) PMID:23437011; IMP (has input RNA polymerase II transcription regulator complex) PMID:23437011

Further genes annotated to more specific terms (20):
add-1 atx-2 cap-1 cap-2 ced-10 fli-1 gsnl-1 klp-7 mig-2 ndc-80 tmd-2 twf-2 unc-33 unc-44 unc-5 unc-6 unc-78 unc-94 vab-19 viln-1

Identifier: GO:0031333
Synonyms: down regulation of protein complex assembly; down-regulation of protein complex assembly; downregulation of protein complex assembly
Parent terms: is a regulation of protein-containing complex assembly; is a negative regulation of cellular component organization
Regulates: negatively regulates protein-containing complex assembly
Child terms with annotated genes: negative regulation of protein polymerization (20)
